# CLTC

Organism: Homo sapiens
Source: miEAA, NPInter mature

microRNAs (145):
- hsa-miR-15b-5p
- hsa-miR-21-3p
- hsa-miR-548e-3p
- hsa-miR-3202
- hsa-miR-4311
- hsa-miR-410-3p
- hsa-miR-485-3p
- hsa-miR-30d-3p
- hsa-miR-16-1-3p
- hsa-miR-199b-3p
- hsa-miR-382-5p
- hsa-miR-876-5p
- hsa-miR-34a-3p
- hsa-miR-206
- hsa-miR-130b-3p
- hsa-miR-586
- hsa-miR-142-3p
- hsa-miR-154-3p
- hsa-miR-574-3p
- hsa-miR-1271-3p
- hsa-miR-376c-3p
- hsa-miR-4276
- hsa-miR-192-3p
- hsa-miR-301a-3p
- hsa-miR-30b-3p
- hsa-miR-1266-5p
- hsa-miR-1271-5p
- hsa-miR-96-3p
- hsa-miR-613
- hsa-miR-520a-5p
- hsa-miR-4676-3p
- hsa-miR-1283
- hsa-miR-1245a
- hsa-miR-362-5p
- hsa-miR-373-3p
- hsa-miR-29a-5p
- hsa-miR-494-3p
- hsa-miR-182-3p
- hsa-miR-153-3p
- hsa-miR-375-3p
- hsa-miR-3120-3p
- hsa-miR-548o-3p
- hsa-miR-145-3p
- hsa-miR-205-3p
- hsa-miR-199b-5p
- hsa-miR-6835-3p
- hsa-miR-1197
- hsa-miR-15b-3p
- hsa-miR-511-5p
- hsa-miR-1323
- hsa-miR-2276-3p
- hsa-miR-606
- hsa-miR-106b-3p
- hsa-miR-382-3p
- hsa-miR-195-3p
- hsa-miR-424-5p
- hsa-miR-130a-3p
- hsa-miR-548a-3p
- hsa-miR-615-3p
- hsa-miR-759
- hsa-miR-1236-3p
- hsa-miR-570-3p
- hsa-miR-5688
- hsa-miR-376a-3p
- hsa-miR-3666
- hsa-miR-548p
- hsa-miR-224-5p
- hsa-miR-302e
- hsa-miR-758-3p
- hsa-miR-3143
- hsa-miR-4314
- hsa-miR-1179
- hsa-miR-381-3p
- hsa-miR-877-3p
- hsa-miR-105-3p
- hsa-miR-548f-3p
- hsa-miR-4261
- hsa-miR-147b-3p
- hsa-miR-4277
- hsa-miR-431-3p
- hsa-miR-454-3p
- hsa-miR-330-3p
- hsa-miR-217-5p
- hsa-miR-616-3p
- hsa-miR-296-3p
- hsa-miR-129-2-3p
- hsa-miR-506-3p
- hsa-miR-625-3p
- hsa-miR-96-5p
- hsa-miR-377-3p
- hsa-miR-301b-3p
- hsa-miR-19b-1-5p
- hsa-miR-3182
- hsa-miR-19a-3p
- hsa-miR-30e-3p
- hsa-miR-4271
- hsa-miR-188-3p
- hsa-miR-125b-2-3p
- hsa-miR-27b-3p
- hsa-miR-5195-3p
- hsa-miR-548c-3p
- hsa-miR-30a-3p
- hsa-miR-607
- hsa-miR-583
- hsa-miR-1-3p
- hsa-miR-299-3p
- hsa-miR-302a-3p
- hsa-miR-569
- hsa-miR-376b-3p
- hsa-miR-3183
- hsa-miR-26b-3p
- hsa-miR-503-3p
- hsa-miR-888-3p
- hsa-miR-2053
- hsa-miR-33a-3p
- hsa-miR-302d-3p
- hsa-miR-29b-2-5p
- hsa-miR-329-3p
- hsa-miR-199a-5p
- hsa-miR-4295
- hsa-miR-34b-3p
- hsa-miR-340-5p
- hsa-miR-363-5p
- hsa-miR-764
- hsa-miR-433-3p
- hsa-miR-2278
- hsa-miR-5590-3p
- hsa-miR-573
- hsa-miR-214-5p
- hsa-miR-140-3p
- hsa-miR-338-3p
- hsa-miR-409-5p
- hsa-miR-16-2-3p
- hsa-miR-1298-5p
- hsa-miR-378h
- hsa-miR-30c-1-3p
- hsa-miR-22-3p
- hsa-miR-199a-3p
- hsa-miR-302b-3p
- hsa-miR-640
- hsa-miR-302c-3p
- hsa-miR-3167
- hsa-miR-205-5p
- hsa-miR-548x-3p
- hsa-miR-2110
